Schwann cell differentiation
Rattus norvegicus, Gene Ontology annotations

The process in which a relatively unspecialized cell acquires the specialized features of a Schwann cell. Schwann cells are found in the peripheral nervous system, where they insulate neurons and axons, and regulate the environment in which neurons function.

Identifier: GO:0014037
Parent terms: is a glial cell differentiation; part of peripheral nervous system development
Child terms with annotated genes: Schwann cell development (47)
Aspect: biological process
Evidence codes: IDA direct assay; IEA electronic annotation; IEP expression pattern; ISO sequence orthology; ISS sequence or structural similarity

Genes annotated directly (12):
- Dag1 (dystroglycan 1): involved in, IEP PMID:11869039; IEP PMID:16228655
- Cyp11a1 (cytochrome P450, family 11, subfamily a, polypeptide 1): involved in, IEP PMID:18373277
- Adgrg6 (adhesion G protein-coupled receptor G6): involved in, IEA; ISO
- Egr2 (early growth response 2): acts upstream of or within, ISO | involved in, ISS; ISO
- Nf1 (neurofibromin 1): involved in, IEP PMID:7505343; IEA
- Nab2 (Ngfi-A binding protein 2): acts upstream of or within, ISO | involved in, IEA
- Pmp22 (peripheral myelin protein 22): acts upstream of or within, ISO
- Erbb3 (erb-b2 receptor tyrosine kinase 3): acts upstream of or within, ISO
- Gpc1 (glypican 1): involved in, IDA PMID:16407548
- Adam22 (ADAM metallopeptidase domain 22): acts upstream of or within, ISO
- Nab1 (Ngfi-A binding protein 1): acts upstream of or within, ISO | involved in, IEA
- Lama2 (laminin subunit alpha 2): involved in, IEP PMID:11869039

Further genes annotated to more specific terms (41):
Akt1, Akt2, Arhgef10, Cdk5, Cntnap1, Col6a1, Dicer1, Erbb2, Fa2h, Grb2, Hras, Ilk, Itgb4, Lamb2, Lgi4, Map2k1, Map2k2, Mapk1, Mapk3, Med12, Myoc, Ncmap, Ndrg1, Nrg1, Ntrk2,
Ntrk3, Pals1, Pard3, Pi4ka, Plec, Pou3f1, Pou3f2, Prx, Raf1, Sh3tc2, Sirt2, Ski, Slc25a46, Sod1, Sos1, Tfap2a
